Organism: Homo sapiens
Source: Enrichr library PFOCR Pathways 2023
Set type: genes read from a pathway figure of a published paper
Resource: https://pfocr.wikipathways.org/

Genes (12):
- RICTOR (RPTOR independent companion of MTOR complex 2)
- EIF3A (eukaryotic translation initiation factor 3 subunit A)
- EIF4E (eukaryotic translation initiation factor 4E)
- EIF4G2 (eukaryotic translation initiation factor 4 gamma 2)
- EIF5 (eukaryotic translation initiation factor 5)
- MTOR (mechanistic target of rapamycin kinase)
- FOXO1 (forkhead box O1)
- EIF4EBP2 (eukaryotic translation initiation factor 4E binding protein 2)
- RPTOR (regulatory associated protein of MTOR complex 1)
- EIF2S2 (eukaryotic translation initiation factor 2 subunit beta)
- IGF1 (insulin like growth factor 1)
- IGF1R (insulin like growth factor 1 receptor)

Gene list: PMC4252069 F6
Study: PMC4252069
